Organism: Homo sapiens
Source: MSigDB 2026.2.Hs, Human Phenotype Ontology

Members (516):
ITGB2, DOCK6, FANCC, RPS19, RAG2, BCL11B, CYP27B1, MECP2, CARD10, OSTM1, IKBKB, IRF4, ABL1, RPL27, RC3H1, RELB, SLC7A7, CD3D, JAK2, KIT, SPI1, RARA, TARS1, RPA1, FOXN1,
ZPR1, FDX2, TAFAZZIN, MAP3K14, TCN2, PNP, GTF2H5, PGM3, CSF3R, G6PC3, NPM1, MMAB, LYN, RPL18, TLR3, IL27RA, STIM1, LAMTOR2, RPL35A, NR3C1, NRAS, MTRR, PIK3CG, FANCD2, STK4,
PRSS2, IL37, UBE2A, RPS24, PRKDC, RPL26, SH2D1A, TRNT1, FCGR2A, FCGR3B, UBE2L3, PACS2, FOCAD, MAP2K1, CA2, RFXAP, ERCC6L2, RFWD3, PRF1, BTK, SALL4, CD79B, RFX5, STAT3, HAX1,
ARPC5, RPL35, SMARCD2, BRAF, TBX2, SLC19A1, SLC35A1, BRCA1, ZBTB24, AP1S3, UHRF1, PIK3R1, FUT8, SCARB2, CD81, CIITA, FAS, SRP68, TSR2, NLRP12, MSN, BACH2, PTPN6, COG4, RTEL1,
ATRX, BCR, IL6ST, ERCC3, FLT3LG, RPL17, ITGAV, PSMB9, COPZ1, CDH23, CASP10, NABP1, IRAK4, NDUFA6, SRP19, FCGR2B, CTRC, IPO8, SMARCAL1, AK2, DBR1, MPL, DNASE1, STAT6, ATP11A,
ADA, CD3G, TDP2, TNFSF4, RUNX1, ETV6, ALG12, CORO1A, CD40LG, OTUD5, LBR, STAT4, NAE1, CD247, ARHGAP31, CXCR4, EFL1, STING1, CHD7, CALR, PPIL1, TTI2, NCKAP1L, MAN2B2, ORAI1,
CDCA7, ITCH, STAT2, GTF2H4, IGHG1, ELF4, PCCA, IFIH1, IL36RN, CASR, MECOM, HELLS, FBXL4, RAC2, EPG5, USB1, XRCC4, CDSN, PIGA, PI4KA, AARS1, RPS26, AGA, RNU6ATAC, ABCD4,
MICU1, ISCU, ETS1, RPS17, RAP1B, C4B, CCBE1, UNC119, SYK, SKIC2, TP53, MCM10, BRCA2, PDCD1, ITGAM, DLL4, TBX21, NCAPG2, MYD88, SPINK5, TBXAS1, DOCK2, IFNG, RNF31, MMUT,
RMRP, PXK, PLD4, SLC39A7, ERCC2, SP110, IKZF2, CYP2R1, GTF2E2, LYST, CASK, IL21, TINF2, IKZF3, TTC7A, XRCC2, RPS29, IL7R, RECQL4, CARD11, XIAP, MPLKIP, RNASEH2B, FASLG, PTPRC,
ZNF341, TNIP1, VPS13B, TERT, IGHM, IFNGR1, ERCC4, MAD2L2, MMACHC, TNFRSF9, PPFIA3, CBLB, CAPN3, TBK1, NFKB2, TCF3, CAMK2B, ACP5, FAAP100, LPIN2, RNU4ATAC, TPP2, SASH3, HEATR3, PRSS1,
AP3D1, TMEM63B, TREX1, RAG1, SBDS, THPO, CD79A, LMBRD1, AGR2, GSS, RAD51C, FANCG, ICOS, IRF8, DNMT3B, LAT, PSMB4, UGGT1, PTEN, CARS1, TNFRSF13B, ITK, BRIP1, IL1RN, IKBKG,
MYSM1, CARD9, DEF6, PCCB, EPB42, FANCM, AMOTL1, CLPB, SGPL1, IRF1, SRP54, LMNB2, CRELD1, PRKAR1A, FBXW7, DIAPH1, ATP6AP1, RPL8, NFKBIA, RFXANK, VPS45, CD3E, SEC61A1, TOP2B, TRPV6,
CTLA4, ELANE, FAT4, TOM1, DOCK11, GATA1, SKIC3, DDX41, SH2B3, RBPJ, ZAP70, POMP, MTR, FMO3, SLC35C1, LRBA, IARS2, LACC1, JAK1, CEBPE, LIPA, NUDCD3, MALT1, ITPR3, RIPK1,
IL7, G6PD, KNSTRN, MDM4, ZNFX1, UNC93B1, IRF5, PALB2, SUPT7L, RRAS2, FANCB, ZNF699, TERC, FANCI, EXTL3, SRSF2, ARHGEF1, ARPC1B, SREBF1, STAT1, IL2RA, ANKRD26, EXOC3L2, FANCF, BLNK,
IVNS1ABP, CDC40, PRDX1, BLK, RPL31, MEFV, PDGFRA, TET2, TRAF3, PSMB10, SCO2, SARS2, RBM8A, TBL1XR1, SF3B1, KIAA0319L, FERMT3, GALE, LIG4, DKC1, EIF2AK3, ZBTB16, BCOR, SAMD9, SLX4,
SLC46A1, USP8, HMOX1, NOTCH1, NLRP1, STX11, TICAM1, PML, HMGCL, CBL, NUMA1, TNFRSF13C, NAF1, WAS, FNIP1, POLD3, DMRT2, CUBN, TLR7, RPL9, SLF2, UBE2T, SLC30A7, VPS33A, GINS1,
RPS14, COPG1, FANCL, RPS28, STAT5B, FH, DCLRE1B, RPS27, ATM, SPRED2, RAB27A, HTRA2, UROS, IRAK1, RNF113A, TNFAIP3, RPS10, REL, RPL11, B2M, RAD51, IGLL1, PRIM1, DCLRE1C, C4A,
TONSL, DNAJC21, BLOC1S6, RBSN, JAK3, SLC27A4, PTCRA, DOCK8, HSCB, EOGT, CPA1, CD40, PTPN22, USP48, RPS15A, MVK, RPL5, MMAA, OAS1, TFR2, FANCA, ICOSLG, MTHFD1, JAZF1, FANCE,
RPS7, FIBP, IRF2BP2, FIP1L1, LRRC8A, PRKCD, CD19, AP3B1, RPS20, MS4A1, OTULIN, SAMD9L, GINS3, ACAT1, NLRP3, FLVCR1, TLR8, RPL15, BTNL2, IL10, SHARPIN, ASXL1, TNFRSF1A, TGFB1, GATA2,
ADH5, FOXP3, C1GALT1C1, JAGN1, SLC37A4, HLA-DRB1, RBCK1, FCHO1, TCIRG1, CYBC1, PIK3CD, NHEJ1, UNC13D, GFI1, ADAMTS3, IL2RG, STXBP2, CTPS1, WDR1, CTNNBL1, TRAC, CXCR2, JKAMP, PKHD1, TFRC,
GBA1, CR2, AMN, POLD1, MMADHC, YWHAZ, IKZF1, NBN, ADA2, ANAPC1, HBB, IVD, BANK1, NOP10, SAT1, SPP1

Gene list: HP_ABNORMAL_LEUKOCYTE_COUNT
Abnormal leukocyte count. Number of leukocytes per volume of blood beyond normal limits. [https://orcid.org/0000-0002-0736-9199]
Exact source: HP:0011893
